Set: C2BBe1
Species: Homo sapiens
Database: Harmonizome dataset Sanger Dependency Map Cancer Cell Line Proteomics
Link: https://cellmodelpassports.sanger.ac.uk/passports/SIDM01233
Set type: cell line
Association: gene-cell line associations by differential expression of genes across cell lines
Measurement: protein expression by mass spectrometry

Higher abundance (99):
- C2orf72 (chromosome 2 open reading frame 72)
- LIN7C (lin-7 cell polarity scaffold C)
- PSAP (prosaposin)
- HNRNPLL (heterogeneous nuclear ribonucleoprotein L like)
- PALM2AKAP2 (PALM2 and AKAP2 fusion)
- PLIN2 (perilipin 2)
- CCDC90B (coiled-coil domain containing 90B)
- TDP2 (tyrosyl-DNA phosphodiesterase 2)
- IL6ST (interleukin 6 cytokine family signal transducer)
- ADD3 (adducin 3)
- SRCAP (Snf2 related CREBBP activator protein)
- C11orf68 (chromosome 11 open reading frame 68)
- IQGAP3 (IQ motif containing GTPase activating protein 3)
- PLEKHG3 (pleckstrin homology and RhoGEF domain containing G3)
- BCOR (BCL6 corepressor)
- CHD8 (chromodomain helicase DNA binding protein 8)
- FDX1 (ferredoxin 1)
- APOE (apolipoprotein E)
- DHCR7 (7-dehydrocholesterol reductase)
- CADM1 (cell adhesion molecule 1)
- OCLN (occludin)
- ECHS1 (enoyl-CoA hydratase, short chain 1)
- GEMIN5 (gem nuclear organelle associated protein 5)
- RNF149 (ring finger protein 149)
- VPS13C (vacuolar protein sorting 13 homolog C)
- LRRC59 (leucine rich repeat containing 59)
- NFU1 (NFU1 iron-sulfur cluster scaffold)
- GNPAT (glyceronephosphate O-acyltransferase)
- SPTBN1 (spectrin beta, non-erythrocytic 1)
- CPE (carboxypeptidase E)
- ATRX (ATRX chromatin remodeler)
- NDC1 (NDC1 transmembrane nucleoporin)
- ALB (albumin)
- VMA22 (vacuolar ATPase assembly factor VMA22)
- ARL15 (ARF like GTPase 15)
- PSMG1 (proteasome assembly chaperone 1)
- PALM3 (paralemmin 3)
- TACC1 (transforming acidic coiled-coil containing protein 1)
- TJP1 (tight junction protein 1)
- TSC22D3 (TSC22 domain family member 3)
- GATA6 (GATA binding protein 6)
- CAMKK2 (calcium/calmodulin dependent protein kinase kinase 2)
- CDK12 (cyclin dependent kinase 12)
- DNAJB12 (DnaJ heat shock protein family (Hsp40) member B12)
- YTHDC1 (YTH N6-methyladenosine RNA binding protein C1)
- PARD6B (par-6 family cell polarity regulator beta)
- RAB18 (RAB18, member RAS oncogene family)
- DLG1 (discs large MAGUK scaffold protein 1)
- TAGLN (transgelin)
- PICALM (phosphatidylinositol binding clathrin assembly protein)
- CYB5B (cytochrome b5 type B)
- TBC1D15 (TBC1 domain family member 15)
- TTN (titin)
- LAMA5 (laminin subunit alpha 5)
- DNAJB2 (DnaJ heat shock protein family (Hsp40) member B2)
- CCNYL1 (cyclin Y like 1)
- CMAS (cytidine monophosphate N-acetylneuraminic acid synthetase)
- TMEM123 (transmembrane protein 123)
- LMO7 (LIM domain 7)
- MEF2B (myocyte enhancer factor 2B)
- POLDIP2 (DNA polymerase delta interacting protein 2)
- PHYH (phytanoyl-CoA 2-hydroxylase)
- CALCOCO2 (calcium binding and coiled-coil domain 2)
- CCDC126 (coiled-coil domain containing 126)
- GHITM (growth hormone inducible transmembrane protein)
- DIAPH2 (diaphanous related formin 2)
- MYO1F (myosin IF)
- PRSS8 (serine protease 8)
- MYO1D (myosin ID)
- SLC25A46 (solute carrier family 25 member 46)
- NTHL1 (nth like DNA glycosylase 1)
- FAM117B (family with sequence similarity 117 member B)
- M6PR (mannose-6-phosphate receptor, cation dependent)
- HMCES (5-hydroxymethylcytosine binding, ES cell specific)
- PPP2R5E (protein phosphatase 2 regulatory subunit B'epsilon)
- APLP2 (amyloid beta precursor like protein 2)
- PDHX (pyruvate dehydrogenase complex component X)
- MASTL (microtubule associated serine/threonine kinase like)
- SCAF11 (SR-related CTD associated factor 11)
- CPSF4 (cleavage and polyadenylation specific factor 4)
- GLB1 (galactosidase beta 1)
- RELL1 (RELT like 1)
- PIP4P1 (phosphatidylinositol-4,5-bisphosphate 4-phosphatase 1)
- ERCC4 (ERCC excision repair 4, endonuclease catalytic subunit)
- STAM2 (signal transducing adaptor molecule 2)
- VMA12 (vacuolar ATPase assembly factor VMA12)
- RECQL (RecQ like helicase)
- CAPZA2 (capping actin protein of muscle Z-line subunit alpha 2)
- PPP1R10 (protein phosphatase 1 regulatory subunit 10)
- SPTAN1 (spectrin alpha, non-erythrocytic 1)
- DNAJC1 (DnaJ heat shock protein family (Hsp40) member C1)
- UBE4A (ubiquitination factor E4A)
- UXS1 (UDP-glucuronate decarboxylase 1)
- CGN (cingulin)
- CWC15 (CWC15 spliceosome associated protein)
- LSS (lanosterol synthase)
- RPGRIP1L (RPGRIP1 like)
- EPB41L1 (erythrocyte membrane protein band 4.1 like 1)
- RBBP6 (RB binding protein 6, ubiquitin ligase)

Lower abundance (98):
ABCC1, ADGRG1, ADH5, AIDA, AP2A2, AP3M1, ATG3, BANF1, BCR, BOLA1, CA12, CAB39, CBFB, CLIP2, CNOT3, COPS5, CRTC2, CTPS2, DENND4C, DHRS4, DNAAF5, DSN1, DUS2, EDEM3, EIF2B4,
EIF5A, ELAC2, ENO3, ENOPH1, FAM120A, FAM20B, FLJ31662, GNAQ, GNG8, GSPT2, GTF3C5, HDAC1, HLA-G, HOOK1, HYPK, IFI35, INSR, KDM3B, KIF3B, KMT2D, KPNA1, KRI1, LAGE3, LIPH, LZIC,
MAPKAPK5, METTL1, MRPS15, MSN, MVP, NAA40, NACA2, NCAPD2, NDUFA8, NDUFB6, NDUFS2, NSMCE4A, PIGO, PMF1, POLR2H, POLR2I, PRKAG1, PRMT5, PSMG2, PTP4A2, PTRH1, RBMXL1, RELA, RPL32, RUVBL1,
RWDD3, SARM1, SKIC3, SLC25A19, SMAP1, SNAPC4, SUDS3, SUGP1, TAMM41, TERF2IP, THEM4, TICRR, TLE3, TRPC3, UNC13D, URB1, USP8, VKORC1, WAPL, WDR13, WDR5, WDR82, ZNF24
